MITF-M-dependent gene expression
Rattus norvegicus, Reactome, Enrichment Map gene sets

Identifier: 10187159
Note: members projected from human orthologs

Genes (14):
- Mlph (melanophilin)
- Myrip (myosin VIIA and Rab interacting protein)
- Myo5a (myosin VA)
- Ctnnb1 (catenin beta 1)
- Tcf7l1 (transcription factor 7 like 1)
- Hint1 (histidine triad nucleotide binding protein 1)
- Lef1 (lymphoid enhancer binding factor 1)
- Tcf7l2 (transcription factor 7 like 2)
- Rab27a (RAB27A, member RAS oncogene family)
- Tcf7 (transcription factor 7)
- Hdac1 (histone deacetylase 1)
- Sin3a (SIN3 transcription regulator family member A)
- Sytl2 (synaptotagmin-like 2)
- Mitf (melanocyte inducing transcription factor)
